regulation of vasoconstriction
Xenopus laevis, Gene Ontology annotations

Any process that modulates the frequency, rate or extent of reductions in the diameter of blood vessels.

Identifier: GO:0019229
Parent terms: is a blood vessel diameter maintenance; is a regulation of blood circulation
Regulates: regulates vasoconstriction
Child terms with annotated genes: positive regulation of vasoconstriction (2)
Aspect: biological process
Evidence codes: IEA electronic annotation

Genes annotated directly: acts upstream of or within, IEA (13):
- adra1a.L (adrenoceptor alpha 1A L homeolog)
- adra1a.S (adrenoceptor alpha 1A S homeolog)
- adra1b.S (adrenoceptor alpha 1B S homeolog)
- adra2c.L (adrenoceptor alpha 2C L homeolog)
- agtr1.L (angiotensin II receptor type 1 L homeolog)
- agtr1.S (angiotensin II receptor type 1 S homeolog)
- edn1.L (endothelin 1 L homeolog)
- edn1.S (endothelin 1 S homeolog)
- edn2.S (endothelin 2 S homeolog)
- edn3.S (endothelin-3 S homeolog)
- gper1.S (G protein-coupled estrogen receptor 1 S homeolog)
- htr1a.L (5-hydroxytryptamine (serotonin) receptor 1A, G protein-coupled L homeolog)
- htr1a.S (5-hydroxytryptamine (serotonin) receptor 1A, G protein-coupled S homeolog)

Further genes annotated to more specific terms (2):
hrh1.L, hrh1.S
